Organism: Xenopus tropicalis
Source: Alliance of Genome Resources disease annotations
Evidence codes: IEA electronic annotation

Associated genes (1):
- pax3 (paired box 3): implicated via orthology, IEA based on PAX3 (Hsa), Pax3 (Mmu)

Disease: Waardenburg syndrome type 3
A Waardenburg syndrome characterized by upper limb anomalies, congenital hearing loss, dystopia canthorum and pigmentation anomalies of eyes, hair, and skin that has material basis in heterozygous or homozygous mutation in the PAX3 gene on chromosome 2q36.
Identifier: DOID:0110949
Synonyms: Klein Waardenburg syndrome; Waardenburg syndrome, type III; Waardenburg syndrome with upper limb anomalies; WS3
Parent terms: is a Waardenburg syndrome
